microRNA set: double-strand break repair via homologous recombination (GO:0000724)
Species: Mus musculus
Database: miEAA, GO Annotations indirect mature

microRNAs (183):
mmu-miR-105, mmu-miR-106a-5p, mmu-miR-106b-5p, mmu-miR-10a-5p, mmu-miR-10b-5p, mmu-miR-1187, mmu-miR-1192, mmu-miR-1195, mmu-miR-1198-5p, mmu-miR-1199-5p, mmu-miR-1264-3p, mmu-miR-128-3p, mmu-miR-129-1-3p, mmu-miR-129-2-3p, mmu-miR-132-3p, mmu-miR-136-5p, mmu-miR-139-5p, mmu-miR-148a-3p, mmu-miR-148b-3p, mmu-miR-149-5p, mmu-miR-150-5p, mmu-miR-151-3p, mmu-miR-152-3p, mmu-miR-15a-5p, mmu-miR-17-5p,
mmu-miR-181a-5p, mmu-miR-181b-5p, mmu-miR-181c-5p, mmu-miR-181d-5p, mmu-miR-1843a-5p, mmu-miR-185-5p, mmu-miR-1896, mmu-miR-190a-5p, mmu-miR-1928, mmu-miR-1943-5p, mmu-miR-1971, mmu-miR-1981-5p, mmu-miR-20a-5p, mmu-miR-20b-5p, mmu-miR-212-3p, mmu-miR-21a-5p, mmu-miR-221-3p, mmu-miR-222-3p, mmu-miR-223-3p, mmu-miR-24-3p, mmu-miR-26a-5p, mmu-miR-28b, mmu-miR-28c, mmu-miR-290a-5p, mmu-miR-291a-3p,
mmu-miR-292a-5p, mmu-miR-294-3p, mmu-miR-295-3p, mmu-miR-297a-5p, mmu-miR-297b-3p, mmu-miR-297b-5p, mmu-miR-297c-5p, mmu-miR-298-5p, mmu-miR-29c-3p, mmu-miR-302a-3p, mmu-miR-302b-3p, mmu-miR-302d-3p, mmu-miR-3059-5p, mmu-miR-3060-3p, mmu-miR-3064-5p, mmu-miR-3065-5p, mmu-miR-3068-5p, mmu-miR-3073a-5p, mmu-miR-3074-2-3p, mmu-miR-3082-5p, mmu-miR-3084-3p, mmu-miR-3085-3p, mmu-miR-3087-3p, mmu-miR-3089-5p, mmu-miR-3097-3p,
mmu-miR-3099-3p, mmu-miR-30e-5p, mmu-miR-3100-3p, mmu-miR-3102-5p, mmu-miR-3109-3p, mmu-miR-3110-5p, mmu-miR-3112-5p, mmu-miR-3113-5p, mmu-miR-324-3p, mmu-miR-328-3p, mmu-miR-329-3p, mmu-miR-335-5p, mmu-miR-337-3p, mmu-miR-339-5p, mmu-miR-340-5p, mmu-miR-342-3p, mmu-miR-344d-3p, mmu-miR-344e-3p, mmu-miR-3470a, mmu-miR-3470b, mmu-miR-3473a, mmu-miR-3473c, mmu-miR-3473d, mmu-miR-3474, mmu-miR-34a-5p,
mmu-miR-34b-5p, mmu-miR-362-3p, mmu-miR-362-5p, mmu-miR-376b-3p, mmu-miR-376c-3p, mmu-miR-377-3p, mmu-miR-3961, mmu-miR-410-3p, mmu-miR-425-5p, mmu-miR-451a, mmu-miR-452-3p, mmu-miR-466a-3p, mmu-miR-466a-5p, mmu-miR-466d-3p, mmu-miR-466d-5p, mmu-miR-466e-3p, mmu-miR-466e-5p, mmu-miR-466f-3p, mmu-miR-466f-5p, mmu-miR-466h-5p, mmu-miR-466i-3p, mmu-miR-466i-5p, mmu-miR-466j, mmu-miR-466k, mmu-miR-466l-5p,
mmu-miR-466m-3p, mmu-miR-466m-5p, mmu-miR-466n-3p, mmu-miR-466n-5p, mmu-miR-466o-3p, mmu-miR-466p-5p, mmu-miR-466q, mmu-miR-467c-5p, mmu-miR-467d-5p, mmu-miR-467f, mmu-miR-467g, mmu-miR-495-3p, mmu-miR-5101, mmu-miR-5104, mmu-miR-5108, mmu-miR-511-3p, mmu-miR-5113, mmu-miR-5125, mmu-miR-5127, mmu-miR-5133, mmu-miR-5135, mmu-miR-541-5p, mmu-miR-542-3p, mmu-miR-543-3p, mmu-miR-544-5p,
mmu-miR-546, mmu-miR-5617-5p, mmu-miR-582-3p, mmu-miR-6380, mmu-miR-665-3p, mmu-miR-669c-3p, mmu-miR-669f-3p, mmu-miR-669m-3p, mmu-miR-669m-5p, mmu-miR-6715-3p, mmu-miR-672-3p, mmu-miR-674-5p, mmu-miR-681, mmu-miR-693-3p, mmu-miR-694, mmu-miR-6997-3p, mmu-miR-704, mmu-miR-706, mmu-miR-709, mmu-miR-717, mmu-miR-743a-3p, mmu-miR-743b-3p, mmu-miR-758-3p, mmu-miR-759, mmu-miR-804,
mmu-miR-871-5p, mmu-miR-876-5p, mmu-miR-881-3p, mmu-miR-882, mmu-miR-883a-3p, mmu-miR-883b-3p, mmu-miR-9-5p, mmu-miR-93-5p
